# POU2AF1 (POU class 2 homeobox associating factor 1)

Organism: Homo sapiens
Source: TFLink, small- and large-scale evidence

Targets (5):
- TNFRSF17 (TNF receptor superfamily member 17)
- ID2 (inhibitor of DNA binding 2)
- TK1 (thymidine kinase 1)
- IGH (immunoglobulin heavy locus)
- SPIB (Spi-B transcription factor)
